Organism: Homo sapiens
Source: Enrichr library Rummagene signatures
Set type: gene sets mined from supplementary tables of open-access papers
Resource: https://rummagene.com/

Labelled up (68):
ABCF2, ABCF2-H2BK1, ANXA1, APOL1, APOL2, ARF1, ARF4, ASNS, B2M, BAG3, BOLA2, BOLA2B, CCN1, CEP170, CFL2, CLIC1, CMPK2, DENR, EHD4, EIF3M, FBLIM1, FKBP1A, FKBP1C, FRG1, G3BP2,
GLUL, GSTO1, HDLBP, HSPA1A, HSPB1, IFIT1, IFIT1B, IFIT3, IRF9, ISG15, LAMC1, LSM14B, MAP3K20, NAA15, NEK7, OAS3, PACSIN2, PDLIM5, PEX19, PLIN3, PODXL, PRRC2C, PSMC3, PTRHD1, RPL26,
RPL26L1, SAMHD1, SCRN1, SEC24A, SMS, SPATS2, SPATS2L, STAT1, SYNCRIP, TAGLN, TOP1, TP53RK, TUBB6, UAP1, UBAP2L, UBE2O, YBX1, ZC3HAV1

Gene list: PMC7202638-pone.0232585.s005.xlsx-Up-regulated-Gene Symbol
Study: PMC7202638
